Phenotype: resistance to chemicals: decreased (aminocandin)
Species: Saccharomyces cerevisiae S288C
Database: Saccharomyces Genome Database phenotype annotations
Parent terms: is a resistance to chemicals: decreased

Genes whose perturbation gives this phenotype (10):
- DEG1 (pseudouridine synthase DEG1): null, systematic mutation set PMID:23378416
- DIA2 (DNA-binding SCF ubiquitin ligase subunit DIA2): null, systematic mutation set PMID:23378416
- ELP3 (Elongator subunit ELP3): null, systematic mutation set PMID:23378416
- FKS1 (1,3-beta-D-glucan synthase): null, systematic mutation set PMID:23378416
- RGL1 (Rgl1p): null, systematic mutation set PMID:23378416
- SNC2 (SNAP receptor SNC2): null, systematic mutation set PMID:23378416
- YGL024W: null, systematic mutation set PMID:23378416
- YLR140W: null, systematic mutation set PMID:23378416
- YOR200W: null, systematic mutation set PMID:23378416
- YPK1 (serine/threonine protein kinase YPK1): null, systematic mutation set PMID:23378416
